Organism: Homo sapiens
Source: miEAA, NPInter mature

microRNAs (1):
hsa-miR-106a-3p

microRNA set: AC058791.1
